GO term: aerobic electron transport chain
Species: Candida parapsilosis CDC317
Database: Gene Ontology annotations
Description: A process in which a series of electron carriers operate together to transfer electrons from donors such as NADH and FADH2 to oxygen to generate a transmembrane electrochemical gradient.
Identifier: GO:0019646
Parent terms: is a aerobic respiration; is a respiratory electron transport chain; part of oxidative phosphorylation
Child terms with annotated genes: mitochondrial electron transport, NADH to ubiquinone (2); mitochondrial electron transport, cytochrome c to oxygen (7)
Aspect: biological process
Evidence codes: IEA electronic annotation

Genes annotated directly (1):
- cox3 (cytochrome oxidase subunit 3): acts upstream of or within, IEA

Further genes annotated to more specific terms (8):
CPAR2_600310, CPAR2_210500, cox2, COX13, cox1, CPAR2_800990, CPAR2_600370, CPAR2_703920
